Organism: Homo sapiens
Source: KEA3, The Kinase Library library
Content: substrates predicted from peptide-array kinase motifs

Predicted substrates (804):
ABCB1, ABI3, ABLIM1, ABLIM3, ACTL8, ADD1, ADGRG7, ADRB1, AEBP2, AGAP2, AJUBA, AKAP13, AKAP17A, AKAP5, AKNA, ALKBH5, ALPK3, ALS2, ANKRD26, ANKRD33B, ANKRD34A, APTX, AQP2, ARHGAP11A, ARHGAP17,
ARHGAP20, ARHGAP21, ARHGAP23, ARHGAP30, ARHGAP39, ARHGAP9, ARHGEF11, ARHGEF12, ARHGEF17, ARHGEF18, ARHGEF2, ARHGEF26, ARHGEF5, ARHGEF7, ARID3A, ARID4A, ARID4B, ARK2N, ASH1L, ASPHD1, ASPM, ASXL2, ATAD2, ATF7, ATF7-NPFF,
ATG2A, ATL2, ATOSB, ATP1A1, ATR, ATRIP, ATRX, ATXN1, AURKB, AURKC, BAG4, BAG6, BAHD1, BAIAP2L2, BAZ1A, BAZ1B, BAZ2A, BCL2L11, BCLAF1, BDP1, BICDL2, BLTP1, BOD1L1, BRCA1, BRPF1,
BRWD1, BRWD3, BTK, C5AR1, CAAP1, CACNA1C, CACNB3, CAD, CAMK2A, CAMK2D, CAMK2G, CAMKK1, CAMKK2, CAMSAP1, CARMIL1, CARMIL2, CASKIN1, CASKIN2, CASP9, CBX3, CBX5, CCDC120, CCDC86, CCDC88B, CCDC88C,
CCDC9, CCNY, CCNYL1, CDC25A, CDC25B, CDC27, CDC42BPA, CDCA2, CDCA5, CDCA7, CDCA8, CDK12, CDK13, CDK14, CDK17, CDK18, CDKN1A, CDKN1B, CDR2L, CENPA, CEP128, CEP170, CEP170B, CFTR, CGNL1,
CHAF1A, CHCHD6, CHD1, CHD2, CHERP, CHKB, CHN2, CIC, CIT, CLASP1, CLIC6, CLK3, CLK4, CNOT12, CPAP, CRACD, CRACR2B, CREBZF, CRYBG1, CRYBG3, CTDSPL2, CTNNB1, CTPS1, CTR9, CUX1,
CYTH2, DAAM2, DAPK3, DCLRE1A, DDA1, DDX20, DDX23, DDX54, DEF6, DENND1B, DENND2B, DENND2C, DENND4A, DENND4C, DENND5B, DENND6A, DEPDC5, DEPTOR, DGAT1, DGKZ, DGUOK, DLC1, DLG5, DMAP1, DMXL1,
DMXL2, DNPEP, DNTTIP1, DOCK7, DOT1L, DPP8, DRD4, DSN1, DSP, DUOX1, DUS3L, DUSP11, DUSP16, DUSP7, DUSP9, DVL2, EFR3B, EHBP1L1, EI24, EIF4ENIF1, EIF4G1, EML3, EMSY, EOMES, EPB41L2,
EPSTI1, ERCC6, ERRFI1, ESR1, ESR2, ETV1, ETV5, EVI5, EXO1, EYA1, FAM171A1, FAM47A, FAM53C, FAM76B, FBXW11, FCHSD2, FHIP1B, FHOD1, FHOD3, FKBP15, FNBP1, FNIP1, FOSL2, FOXP1, FOXP3,
FOXP4, FRMD4B, FRY, FRYL, FTSJ3, GAB3, GABRB1, GABRB3, GAS2L1, GAS7, GATA3, GATA4, GLCCI1, GLI1, GLI2, GLI3, GMIP, GOLGA3, GP1BA, GPATCH2, GPATCH8, GPR15, GPR161, GPR174, GRIN1,
GRK7, GRN, GRWD1, GTF2I, GTF3C1, GTF3C2, GTSE1, GUCA1B, H1-4, H2BC3, HAUS6, HBP1, HDAC6, HDGFL2, HEATR3, HELLS, HEPH, HERC1, HEXD, HEXIM1, HID1, HJURP, HLCS, HNRNPU, HOPX,
HPS5, HSD17B11, HSP90AB1, HUWE1, IER2, IL1A, IL2RA, ILDR1, IMMT, INAVA, INCENP, INF2, INTS9, IRAG1, IRF2BP2, IRF2BPL, IRS1, IRS2, ITGB1BP1, ITPR3, JADE2, JMJD6, JMY, KANK1, KAT5,
KAT6A, KATNA1, KCMF1, KCNAB1, KCNAB2, KCNC4, KCNH2, KCNJ16, KCNK3, KCNK9, KCNN2, KCNQ1, KCTD15, KCTD5, KCTD8, KDM3B, KDM5B, KIAA1217, KIAA1549L, KIAA1671, KIF13A, KIF13B, KIF14, KIF16B, KIF1C,
KIF20B, KIF23, KIF27, KIF2A, KIF2C, KIF3A, KIF4A, KIF7, KIFAP3, KIT, KLC2, KLHL3, KMT2A, KMT2B, KNL1, KSR1, KSR2, LARP1, LARP4B, LAS1L, LATS2, LDB1, LDB3, LEMD2, LHX2,
LIMCH1, LIMK1, LIMK2, LIN9, LIPE, LLGL2, LMO7, LRPAP1, LRRC40, LRRC47, LTF, LYAR, MACF1, MAGED2, MAP1S, MAP2, MAP3K11, MAP3K2, MAP3K7, MAP4K1, MAP4K2, MAP4K3, MAP7D1, MAP7D3, MAPKAP1,
MARCKS, MARK1, MARK4, MAST1, MAST2, MAST4, MATR3, MBD4, MCOLN2, MCTP2, MED14, MED17, MELK, MEPCE, METAP2, MEX3C, MEX3D, MICAL3, MICALL1, MIDEAS, MIIP, MISP3, MKI67, MLPH, MN1,
MOCOS, MORC3, MPIG6B, MSANTD4, MTF2, MTMR10, MTMR14, MTSS2, MTUS1, MUC16, MVD, MYBBP1A, MYBL1, MYBPC3, MYCT1, MYD88, MYO1E, MYO1F, MYO7B, MYO9B, NAB1, NADK, NCAPH, NCOR1, NCOR2,
NDC80, NELFA, NEO1, NES, NET1, NF1, NFATC1, NFATC2, NFATC4, NGEF, NHS, NHSL3, NOLC1, NOP2, NRIP1, NSD2, NUCKS1, NUFIP2, NUMA1, NUP133, OBSCN, OFD1, ORAI1, OSBPL3, OSBPL5,
OXR1, P2RY2, P3H3, PABIR1, PABIR2, PAK4, PAK5, PAK6, PALB2, PALM2AKAP2, PANK2, PARP10, PARP8, PAWR, PBRM1, PCF11, PCM1, PCNX1, PDE12, PDE1C, PDE3A, PDE3B, PDLIM4, PELI1, PFAS,
PFKFB2, PHACTR2, PHACTR4, PHC2, PHC3, PHETA1, PHF14, PHF20, PHF3, PHF8, PHLDA3, PHLDB1, PHLPP2, PI4KB, PIANP, PIGB, PIK3C2B, PIMREG, PIN1, PIP5K1C, PITPNM2, PKD2, PKP2, PKP3, PLCB2,
PLCB3, PLCG2, PLEK, PLEKHA3, PLEKHA5, PLEKHA6, PLEKHG2, PLEKHG3, PLIN1, PLK1, PLPP7, PLXDC2, PLXNB1, PML, PNKP, POLR1E, POLR3C, POU5F1, PPFIBP1, PPHLN1, PPIP5K2, PPM1H, PPP1R10, PPP1R11, PPP1R12A,
PPP1R12B, PPP1R12C, PPP1R13L, PPP1R18, PPP2R5C, PPP2R5D, PRDM2, PREX1, PRICKLE1, PRICKLE2, PRICKLE3, PRKAB1, PRKAG2, PRKAR2A, PRKD1, PRKD2, PRKD3, PRKDC, PROM2, PROSER2, PRP4K, PRPF38B, PRPF40A, PRR36, PRRC2C,
PSMC6, PTGER4, PTPDC1, PTPN12, PUM1, PYGO2, QARS1, RAB11FIP3, RAB11FIP5, RAB13, RABEP1, RACGAP1, RALA, RALGAPA2, RAPGEF1, RAPGEF2, RAPGEF6, RARA, RARG, RASAL2, RASAL3, RASGRF1, RASGRF2, RASGRP2, RASIP1,
RASSF1, RASSF4, RASSF8, RBM15, RBM15B, RBM17, RBM34, RBM8A, RCSD1, REM1, REM2, RERE, RET, RFX5, RGCC, RGL2, RGS18, RHBDF1, RHBDF2, RIF1, RIMS3, RIPK1, RIPOR2, RND3, RNF111,
RNF157, RNF19A, RNF217, RNF25, RNF31, RPL15, RPL34, RPS6, RPTOR, RRAD, RSBN1, RSF1, RTF1, RTKN, RTN4, RYR2, S1PR1, SACK1B, SACK1E, SACK1G, SACK1H, SALL3, SAMSN1, SASH1, SBSPON,
SCAF1, SCAF11, SCAF4, SCAP, SCAPER, SCN5A, SCN7A, SECISBP2L, SENP2, SEPTIN1, SETD1A, SETD2, SETD5, SETMAR, SETX, SF1, SF3B1, SGO1, SGPP1, SH2B3, SH2D3C, SH2D4A, SH2D5, SH3RF1, SH3RF3,
SHCBP1, SHKBP1, SHROOM3, SIPA1, SLA2, SLAIN1, SLC14A2, SLC18B1, SLC38A1, SLC43A2, SLC4A4, SLC66A2, SLC6A15, SLC8B1, SLF2, SLX9, SMARCA4, SMARCB1, SMCHD1, SNRPA1, SNX1, SNX12, SNX2, SNX3, SON,
SORBS2, SOS1, SOX9, SP100, SPEG, SPIN1, SPN, SPTBN1, SRBD1, SRC, SRCIN1, SRGAP3, SRMS, SRRM1, SRRM2, SRSF1, SRSF10, SRSF12, SRSF2, SSH1, SSTR5, STAR, STIM1, STIM2, STK11,
STK24, STRADA, STXBP5, SUCO, SUN1, SUN2, SYMPK, SYN1, SYNE1, SYNPO, SYNPO2, SYTL1, TACSTD2, TAF15, TBC1D1, TBC1D12, TBC1D30, TBC1D5, TBX15, TBX21, TBXA2R, TDRP, TENT2, TERF2IP, TESK2,
TEX2, TGFB1I1, THEMIS2, THOC5, TICRR, TIGD1, TIGIT, TMEM131, TMEM163, TMEM217, TMEM237, TNNI3, TOR4A, TP53BP1, TP53RK, TPGS1, TPR, TRA2A, TRA2B, TRIM17, TRIM22, TRIM32, TRPS1, TSC22D2, TSPYL2,
TTC39B, TTN, TWIST1, TXNRD3, UBA1, UBE2J1, UBE2O, UBR5, UHRF1, URI1, USP13, USP42, VANGL1, VASP, VEPH1, VIPR1, VTN, WDFY3, WDR13, WDR26, WDR4, WDR43, WDR62, WDR81, WNK1,
WNK4, WRNIP1, WWC3, XRN2, YJU2B, ZBTB44, ZC3H11A, ZC3H11B, ZC3H13, ZC3H14, ZC3H18, ZC3HAV1, ZCCHC17, ZFC3H1, ZFHX3, ZFP36L1, ZFP91, ZFR, ZFYVE19, ZNF106, ZNF212, ZNF318, ZNF518A, ZNF561, ZNF562,
ZNF609, ZNF638, ZNF687, ZNF691

Kinase: AURB (aurora kinase B)
